Organism: Mus musculus
Source: Mouse Genome Informatics, Mammalian Phenotype annotations of single-gene genotypes

Genes whose perturbation gives this phenotype (2):
- Tcof1 (treacle ribosome biogenesis factor 1): Tcof1<tm1Mjd>/Tcof1<+> PMID:10888597
- Tgif1 (TGFB-induced factor homeobox 1): Tgif1<tm1Ychn>/Tgif1<+> PMID:17082251

Further genes annotated to more specific terms (46):
clf2, b2b2362.2Clo, Tmem107, Wnt9b, Zeb1, Rspo2, Cplane2, Gldc, Dzip1l, Wdr19, Sox11, Kif7, Pgap2, Cplane1, b2b2739Clo, Ermp1, b2b3077.2Clo, b2b3077Clo, Myh10, Rad23b, b2b2362Clo, Tbx10, Alx1, Rpgrip1l, Ednrb,
Mks1, Disp1, Ndst1, Frem1, b2b1854Clo, Atmin, Csgalnact1, Wnt5a, Lrp6, Br, b2b827Clo, Pds5b, b2b2140Clo, Rpl38, Gli3, Cdon, Satb2, Tbc1d32, Arl6, lgl, Esrp1

Phenotype: abnormal upper lip morphology
any structural anomaly of the muscular fold forming the superior border of the mouth
Identifier: MP:0012523
Synonyms: abnormal labium superius oris morphology; abnormal upper jaw lip morphology
Parent terms: is a abnormal lip morphology
Child terms with annotated genes: cleft upper lip (41); abnormal philtrum morphology (5); thin upper lip (1); thick upper lip (1)
